Organism: Homo sapiens
Source: GeneSigDB
Tissue: Testicular
Study organism: Human
Platform: OPERON_HUMANv2
Source paper: PMID 17711579, Table3a1

Genes (15):
BAG5, BCL2L10, BCL2L13, CAPN1, CAPN2, CARD6, CASP8, CCL2, DOCK1, GML, IL1A, IL2, MPO, STK17B, TP53AIP1

Signature: Testicular_Duale07_15genes
Table 3: List of apoptosis-related genes (n = 24). 15 up-regulated and 9 down-regulated genes in TGCT cells following cisplatin exposure; A) 15 apoptosis-related genes that are up-regulated in TGCT cells and down-regulated in HCT116 cells
